# primary autosomal recessive microcephaly 8

Organism: Rattus norvegicus
Source: Alliance of Genome Resources disease annotations
Evidence codes: IEA electronic annotation

A primary autosomal recessive microcephaly that has material basis in homozygous or compound heterozygous mutation in the CEP135 gene on chromosome 4q.

Associated genes (1):
- Cep135 (centrosomal protein 135): implicated via orthology, IEA based on CEP135 (Hsa)

Identifier: DOID:0070282
Synonyms: CEP135-RELATED CONDITION; MCPH8
Parent terms: is a autosomal recessive primary microcephaly
